Transcription factor: ZKSCAN1 (zinc finger with KRAB and SCAN domains 1)
Species: Homo sapiens
Database: ChEA3 tissue library, cervix
Content: genes co-expressed with the factor in samples of this tissue

Co-expressed genes (300):
ZNF655, ZNF791, METTL21C, TBCK, GAB1, FARP1, RMDN1, PGM2L1, PTPRM, FAXDC2, PEAK1, RGPD6, ZNF266, PIKFYVE, ZSCAN30, SNX19, LPP, KANSL1L, RABL2B, CEP68, ZMAT3, IFT80, PGPEP1, SNED1, ALDH1L2,
TTC3, ZNF197, EPB41L2, ZNF445, PCMTD2, ANKRD29, ADGRA2, NDRG4, MAP3K12, ZNF252P, IRAK1BP1, DCAF16, ZNF587, DNALI1, TBC1D5, GPR137C, TFDP2, WDR26, CHMP1B, RUFY3, RHOBTB3, WDR19, C6orf89, KIF26B, TP53INP1,
RANP4, ACADSB, ZNF789, OR7E59P, CBX5, UPF3A, CLN5, RP11-708L7.9, RBFOX2, DENND4C, OSBPL1A, POLI, ZSCAN12, AC009060.1, KIAA1958, SOCS5, ZPBP2, DIS3, CC2D2A, TRIM2, RABL2A, USP46, FYCO1, DGKI, DBT,
SLC7A14, NAALADL1, ZNF37BP, TMEM192, SEC22C, TNKS, WHAMMP2, RNF115, LPIN1, ZNF17, HTRA4, TTL, PURB, CAMK1G, ZBTB44, ABCA9, PXK, NBPF10, SLC16A4, POFUT3, FZD4, LHFPL3, PTGR3, PURA, ZNF561,
ATP8B2, GDF11, NEK9, RPL32P3, SANBR, ARHGEF12, DYNC1LI2, CASTOR3P, COL16A1, REV3L, FBXL2, C8orf48, FYRD1, MBTD1, KIAA0232, SSBP2, ZC3H11D, TIA1, USP32P1, COL8A1, RP11-212D19.5, GRIA1, KLHL24, AKR1B15, NLRP1,
SMIM18, ACAD11, SLC35E2B, TRAK2, SNTB2, RP11-749H20.3, TRMT10B, ZNF621, CEP95, PLEKHH2, AAK1, DRC2, SALL4, PARD3B, ZNF451, VHL, VCPIP1, SLC25A14P1, CALHM5, KLHL9, EFHC1, RHOQ, ZNF814, IGIP, SENP6,
RECK, HSPE1P26, PCM1, ZNF37A, MYOC, FNBP1L, ZNF224, EXOC8, SCAI, AMT, GTF2IP1, CENATAC, DNM1, CTD-2010I16.1, SPOCK1, CEP120, IL17RD, SPDYE2B, ZBED6, MAGOH2P, ZNF544, HPR, NR1D2, ARHGAP21, UBE2FP3,
PPP4R3B, SH3D19, SH3PXD2B, PKD2, RP4-603I14.3, SMLR1, DSEL, MTRNR2L11, SETDB2, PPARGC1B, SAMD8, BOD1L1, MED28, GOLGA4, NUDT4, AF111168.1, NNAT, CARF, VPS54, C5orf24, ARHGAP28, ABCA6, COL6A6, CMYA5, NBPF14,
DIPK1A, VPS13B, DDHD2, GOPC, TSPYL3, RP11-536C10.3, GOLGA6L9, CCDC50, SLC35F5, AFF4, S100PBP, ZNF3, MON2, CCDC136, USP33, ENTPD4, ZNF852, CDK19, ABRAXAS1, RBSN, AL023806.1, NREP, GFPT1, SLC35A3, PHF10,
RHOBTB1, RGPD8, UBE2G2, CYP3A7, ABI2, BBS1, PFN1P2, NSUN5P1, PHYKPL, DIXDC1, LUC7L, BEND6, TMTC4, GOLGA6L5P, USP9YP21, PLA2G12A, DPP8, VSTM5, RP11-167N4.5, STK33, AC010970.2, LUC7L2, MSTN, CATSPERT, ANGEL2,
PLEKHH1, TACC1, CCNG1, AK5, CYB5R5, PSD3, ARPIN, NUFIP2, NEXN, RIMS1, DHFR2, MCFD2, APOL4, SLC9D1, BKGD, NEGR1, NFIX, GNA14, KCTD18, SUGP2, AC073333.1, LINC02693, PHACTR2P1, ZNF8, FRA10AC1,
AGO1, TMC2, LOC102724594, NEFM, SECISBP2, RP11-266L9.3, RP1-39G22.4, RFTN2, FNDC9, HPSE2, AGGF1P8, PATE4, METTL2B, SPHKAP, RRP8, NSD3, ZNF426, CAMK2D, ASAP3, ARMC9, ZMAT4, SHC4, RP11-64D22.1, FAM8A1, ZGRF1
